proteoglycan biosynthetic process
Drosophila melanogaster, Gene Ontology annotations

The chemical reactions and pathways resulting in the formation of proteoglycans, any glycoprotein in which the carbohydrate units are glycosaminoglycans.

Identifier: GO:0030166
Synonyms: proteoglycan anabolism; proteoglycan biosynthesis; proteoglycan formation; proteoglycan synthesis
Parent terms: is a proteoglycan metabolic process; is a glycoprotein biosynthetic process
Child terms with annotated genes: heparan sulfate proteoglycan biosynthetic process (17); chondroitin sulfate proteoglycan biosynthetic process (12); dermatan sulfate proteoglycan biosynthetic process (4)
Aspect: biological process
Evidence codes: IBA biological aspect of ancestor; IEA electronic annotation; NAS non-traceable author statement

Genes annotated directly (6):
- GlcAT-S (Glucuronyltransferase S): involved in, NAS PMID:12511570
- GlcAT-P (Glucuronyltransferase P): involved in, NAS PMID:12511570
- beta4GalT7 (beta-4-galactosyltransferase 7): involved in, IBA
- CG3631 (uncharacterized protein): involved in, IBA
- oxt (peptide O-xylosyltransferase): involved in, IEA
- CG5276 (uncharacterized protein): involved in, IBA

Further genes annotated to more specific terms (20):
CG15385, beta3GalTII, sotv, Chsy, Chpf, Hsepi, Csgalnact, sgl, Hs6st, Hs3st-B, Hs3st-A, Hs2st, Sulf1, CG31743, botv, sll, GlcAT-I, Papst2, ttv, sfl
